Abnormal circulating sodium concentration
Homo sapiens, Human Phenotype Ontology gene annotations

Any deviation from the normal concentration of sodium in the blood circulation.

Identifier: HP:0010931
Synonyms: Abnormal blood Na+ levels; Abnormal blood sodium concentration; Abnormal circulating Na concentration; Abnormal sodium(1+) level; Abnormality of sodium homeostasis
Parent terms: is a Abnormal circulating monovalent inorganic cation concentration
Child terms with annotated genes: Hyponatremia (62); Hypernatremia (11)

Genes in whose patients this phenotype was looked for and not seen (1):
- SLC9A3 (solute carrier family 9 member A3): congenital secretory sodium diarrhea 8 (OMIM:616868, 0/7)

Further genes annotated to more specific terms (72):
- AVPR2 (arginine vasopressin receptor 2)
- SYK (spleen associated tyrosine kinase)
- CA5A (carbonic anhydrase 5A)
- SCNN1G (sodium channel epithelial 1 subunit gamma)
- IL36RN (interleukin 36 receptor antagonist)
- ALAD (aminolevulinate dehydratase)
- TDP2 (tyrosyl-DNA phosphodiesterase 2)
- PRF1 (perforin 1)
- BSND (barttin CLCNK type accessory subunit beta)
- NR3C2 (nuclear receptor subfamily 3 group C member 2)
- GEMIN4 (gem nuclear organelle associated protein 4)
- HMBS (hydroxymethylbilane synthase)
- GCSH (glycine cleavage system protein H)
- TRAF3 (TNF receptor associated factor 3)
- ATP6V1B1 (ATPase H+ transporting V1 subunit B1)
- ALG12 (ALG12 alpha-1,6-mannosyltransferase)
- SARS2 (seryl-tRNA synthetase 2, mitochondrial)
- TICAM1 (TIR domain containing adaptor molecule 1)
- TSFM (Ts translation elongation factor, mitochondrial)
- EIF2AK3 (eukaryotic translation initiation factor 2 alpha kinase 3)
- ALG8 (ALG8 alpha-1,3-glucosyltransferase)
- TBK1 (TANK binding kinase 1)
- ARNT2 (aryl hydrocarbon receptor nuclear translocator 2)
- MRAP (melanocortin 2 receptor accessory protein)
- STAR (steroidogenic acute regulatory protein)
- CLCNKA (chloride voltage-gated channel Ka)
- AP1S3 (adaptor related protein complex 1 subunit sigma 3)
- TLR3 (toll like receptor 3)
- NR0B1 (nuclear receptor subfamily 0 group B member 1)
- POR (cytochrome p450 oxidoreductase)
- UNC93B1 (unc-93B1 regulator of TLR signaling)
- ATIC (5-aminoimidazole-4-carboxamide ribonucleotide formyltransferase/IMP cyclohydrolase)
- CPOX (coproporphyrinogen oxidase)
- NUP214 (nucleoporin 214)
- AQP2 (aquaporin 2)
- NDUFB8 (NADH:ubiquinone oxidoreductase subunit B8)
- SCNN1B (sodium channel epithelial 1 subunit beta)
- CTNS (cystinosin, lysosomal cystine transporter)
- TBX19 (T-box transcription factor 19)
- SCN4A (sodium voltage-gated channel alpha subunit 4)
- CLCNKB (chloride voltage-gated channel Kb)
- HSD3B2 (hydroxy-delta-5-steroid dehydrogenase, 3 beta- and steroid delta-isomerase 2)
- SAMD9 (sterile alpha motif domain containing 9)
- CD4 (CD4 molecule)
- MC2R (melanocortin 2 receptor)
- TXNRD2 (thioredoxin reductase 2)
- SCNN1A (sodium channel epithelial 1 subunit alpha)
- DZIP1L (DAZ interacting zinc finger protein 1 like)
- ELP1 (elongator acetyltransferase complex subunit 1)
- CYP11A1 (cytochrome P450 family 11 subfamily A member 1)
- SETD2 (SET domain containing 2, histone lysine methyltransferase)
- PKHD1 (PKHD1 ciliary IPT domain containing fibrocystin/polyductin)
- NNT (nicotinamide nucleotide transhydrogenase)
- NFKB2 (nuclear factor kappa B subunit 2)
- PAX2 (paired box 2)
- CRELD1 (CRELD disulfide isomerase 1)
- OCRL (OCRL inositol polyphosphate-5-phosphatase)
- LYST (lysosomal trafficking regulator)
- DSG1 (desmoglein 1)
- CYP11B2 (cytochrome P450 family 11 subfamily B member 2)
- PBX1 (PBX homeobox 1)
- SLC5A1 (solute carrier family 5 member 1)
- MAGED2 (MAGE family member D2)
- RRAGD (Ras related GTP binding D)
- IRF4 (interferon regulatory factor 4)
- PPOX (protoporphyrinogen oxidase)
- FGFR1 (fibroblast growth factor receptor 1)
- SLC26A3 (solute carrier family 26 member 3)
- PLVAP (plasmalemma vesicle associated protein)
- FOCAD (focadhesin)
- SPINK5 (serine peptidase inhibitor Kazal type 5)
- CA12 (carbonic anhydrase 12)
